ATP binding (GO:0005524)
Caenorhabditis elegans, WormEnrichr library GO Molecular Function GeneRIF Predicted zscore

Set type: genes predicted for the term from their co-expression with genes already linked to it

Genes (200):
lgc-56, lrp-2, unc-79, pes-7, dgk-5, ncx-2, abts-3, pitp-1, K05F1.6, unc-13, dapk-1, tmc-1, rpy-1, igcm-1, F46H5.4, gbb-2, cccp-1, mgl-2, esyt-2, F07A11.4, dre-1, epg-5, sel-2, wdr-62, hgap-2,
Y43F4A.1, fig-1, mrp-1, unc-68, ZC190.4, mec-1, kvs-3, bar-1, F45D3.2, gpcp-1, F28C1.3, T23F2.2, egl-2, gcy-28, fasn-1, nra-4, F39C12.1, ida-1, unc-64, unc-7, K02F3.2, xdh-1, unc-32, dep-1, unc-18,
pat-2, vab-19, twk-39, slo-1, unc-10, C34F6.10, pha-1, F09B12.3, tpa-1, rbf-1, nep-11, F21D12.3, rpm-1, pezo-1, lin-14, lgc-39, xbx-5, mrp-2, ncr-1, hif-1, F32B5.7, rhgf-1, F21C10.7, lin-2, ceh-18,
ptp-3, pcp-3, qui-1, unc-70, dop-5, aex-3, trk-1, apa-2, slo-2, smp-2, bug-1, unc-9, dpf-1, pde-6, plc-1, nep-2, glt-4, H10E21.5, gon-1, unc-80, unc-2, hda-4, Y64G10A.7, mua-3, C26D10.6,
daf-8, rig-3, eat-6, eps-8, pxn-2, lrk-1, tub-2, pan-1, jac-1, unc-44, syg-1, pdfr-1, lgc-50, jph-1, zoo-1, egl-8, grk-2, tax-6, ctsa-2, kcc-2, ZC506.1, mca-3, dnbp-1, pamn-1, unc-82,
gfrl-1, unc-16, C14B9.2, H11E01.3, gbb-1, unc-31, Y54F10AM.8, sma-9, unc-73, vab-10, him-4, F54G2.1, del-9, mig-38, mpz-1, uggt-1, rml-4, unc-33, adt-2, egl-19, cpna-5, myrf-1, ilcr-1, cla-1, unc-53,
fln-2, nrx-1, frm-5.1, srap-1, epi-1, dmsr-8, dgk-3, nep-21, lrp-1, T22E5.6, olrn-1, T04B8.5, ace-2, wdfy-3, spc-1, unc-36, acy-3, camt-1, dpyd-1, twk-2, hum-6, gap-1, C36B1.9, rbc-1, pde-4,
klp-4, C09F9.2, dgk-1, dyn-1, sca-1, lev-10, mfsd-6, nsf-1, egl-10, itx-1, tom-1, cdh-1, plx-1, nca-2, F13D2.1, pfk-1.1, unc-103, cfi-1, fbn-1, frm-3, pxn-1, eef-1A.2, dig-1, let-805, T28C6.7
